# metal resistance: decreased (methylmercury chloride)

Organism: Saccharomyces cerevisiae S288C
Source: Saccharomyces Genome Database phenotype annotations

Genes whose perturbation gives this phenotype (18):
- BAP2 (branched-chain amino acid permease BAP2): null, systematic mutation set PMID:25074250
- BRE2 (Bre2p): null, systematic mutation set PMID:25074250
- CDC39 (CCR4-NOT core subunit CDC39): null, systematic mutation set PMID:25074250
- CKB2 (casein kinase 2 regulatory subunit CKB2): null, systematic mutation set PMID:25074250
- DUF1 (Duf1p): null, systematic mutation set PMID:25074250
- EMC6 (Emc6p): null, systematic mutation set PMID:25074250
- ETR1 (enoyl-): null, systematic mutation set PMID:25074250
- FPS1 (Fps1p): null, systematic mutation set PMID:25074250
- GYP1 (GTPase-activating protein GYP1): null, systematic mutation set PMID:25074250
- PAR32 (Par32p): null, systematic mutation set PMID:25074250
- PFK1 (6-phosphofructokinase subunit alpha): null, systematic mutation set PMID:25074250
- PSD2 (phosphatidylserine decarboxylase 2): null, systematic mutation set PMID:25074250
- RPE1 (ribulose-phosphate 3-epimerase RPE1): null, systematic mutation set PMID:25074250
- VMA1 (H(+)-transporting V1 sector ATPase subunit A): null, systematic mutation set PMID:25074250
- YDJ1 (type I HSP40 co-chaperone YDJ1): null, systematic mutation set PMID:25074250
- YHI9 (Yhi9p): null, systematic mutation set PMID:25074250
- YJL120W: null, systematic mutation set PMID:25074250
- YLR111W (uncharacterized protein): null, systematic mutation set PMID:25074250

Parent terms: is a metal resistance: decreased
